NAC016 (AT1G34180) (part 2 of 4)
Arabidopsis thaliana, AGRIS AtRegNet

DAP-seq targets, PMID 27203113, continued:
AT1G38430, CSLA07, ST4C, ATPP2-B3, AT1G70480, AR781, AT1G59780, AT1G65140, MEE27, ELF4-L3, AT2G04045, SWEET13, AIRP1, PGSIP4, AT5G11420, PAR2, AT1G51040, HB28, AT5G17540, AT2G24140, AT1G23700, SAUR19, AT3G60910, AT5G37170, AT1G23205,
NF-YA6, LSF1, GYRA, AT5G24650, AT5G12050, CYP71B29, AT1G77770, CRK7, AT3G50270, AT5G24620, UGT85A4, IBR1, AT1G44920, AT1G72270, CRK32, AT2G27180, PUB43, AT3G46300, AT1G61860, AT3G53680, AT5G44690, AT2G14220, AT5G18220, AT1G16950, HB-2,
AT3G30250, AT2G16595, AT3G45760, AT4G00160, AT4G29610, VAB3, ACL5, AT1G59675, AT1G03457, AT2G17043, AT1G22570, LOG5, AT1G22882, AT3G58730, AT1G36670, ABCG10, AT5G46900, AT5G05360, P4H5, AT2G24945, AT3G03920, RHS14, AT5G25420, AT3G21340, CAT5,
AT5G22180, AT3G06460, GGT3, AT4G39240, AT2G25605, PUM21, AT3G47490, AT1G61490, AT5G40830, KING1, AT1G60783, AT3G49601, AT1G53530, AT4G10010, EXPB2, AT2G34240, AT2G39360, AT5G33441, AT2G19080, AT4G25940, AT4G04260, AT5G50100, AT3G22057, AT3G21080, AT1G75261,
AT1G58037, AT4G21260, FER2, AT4G38120, AT1G05870, AT5G18550, MEF18, AT5G43870, AT5G36200, AT1G09880, GRF4, AT5G54300, PRK6, AT3G32112, AT5G39000, AT2G30710, AT1G53560, XCP1, GolS6, AT5G19097, AT1G60300, AT3G05440, AT3G30714, AT2G33585, AT3G20300,
AT1G73170, AT3G28420, AT3G26115, AT1G11920, CYP712A2, AT2G43930, AT3G59580, LUL3, AT1G49015, CHX15, ABIL4, HTR12, AT4G06646, AT1G35535, IQD26, CYP706A6, AT5G02980, PDE340, AT3G29577, AT2G35420, AT2G03540, AT3G61360, AT3G08740, AT3G21670, AT2G14095,
AT4G28930, NRPD1B, AT5G66830, AT4G25260, UMAMIT14, MEE44, AT3G28223, MPL1, FRO5, NRAMP3, AS1, SCL28, SNL6, ZFP4, AT5G50290, AT5G42850, AT4G14370, AT2G21680, AT5G52710, CYSD1, CYP86A1, AT3G26805, SUN1, AT1G63105, AT5G52280,
RBK2, AT1G60720, PBP1, BGLU44, AT2G36130, AT1G24068, LSMT-L, AT4G22380, AT3G43180, AT1G23040, ABCG35, ARP2, APE2, LrgB, AT5G21222, AT1G65642, AT4G39610, ATAF2, PUCHI, AT5G43755, BEE1, CRK15, AT3G21950, CMT3, AT4G18920,
RUS4, AT2G43550, AGP13, AT5G11350, AT1G70420, AT5G11410, PUB29, AT4G28370, LUT2, AT3G52957, AT5G39540, AT4G38860, AT3G10930, SK19, LEA4-5, EMB1075, BAP2, AT1G49790, AT1G51620, DCL1, AT3G47030, CRR28, GMI1, SAUR26, AT1G67238,
AT3G46340, ENT7, AT5G21125, PAP25, AT2G29820, AT5G13380, AT1G56700, AT5G59845, AT1G04990, AT5G53260, MAN7, AT3G19500, AT5G13620, AT1G77570, AT1G48220, AT2G29065, AT3G46880, AT1G63360, AT1G77030, AT2G39490, AT2G45620, AT1G64530, GSO1, XTH11, GSTU21,
AT1G36110, PUM19, CIPK4, TBL43, CNGC16, AT5G09770, AT1G32190, AT4G35733, AT5G65687, AT5G26692, AT4G21970, AT4G00700, AT3G50810, AT2G40390, AT5G25430, AT2G34730, AT3G43650, LZF1, AOR, AT4G34880, PEN2, AT5G53360, AT4G39840, AT1G11265, AT1G51930,
AT5G28295, AT2G15840, ATSPS4F, CRF3, AT3G48860, AT2G16810, AT5G40490, PIRL2, AT1G33420, AT5G62840, AT1G50680, BGLU7, RPS5B, AT5G10590, PGK, DI21, AT1G17010, AT1G51110, AT5G13230, AT2G27940, AT3G49630, AT5G23212, AT2G19550, AT3G26550, AT2G17740,
AT3G44190, AT1G75600, AT4G17990, ZIP11, GAE2, AT5G60190, PUB25, AT3G28350, sks16, UGT73B5, AT1G78450, AT1G02670, CLL2, RGTA2, AT4G15070, AT5G43790, AT3G53330, AT4G34180, AT5G01380, CIP7, SDR4, AT2G31050, AT5G48385, SUC9, AT5G25265,
AT4G35150, AT4G13266, AT1G12000, AT2G15760, PLDBETA2, AT3G51760, AT5G08400, TIP4;1, XW6, RTFL8, SRF6, AT2G18860, AT5G45170, AT1G52087, AT1G61930, AT1G56730, DGR1, AT2G05420, AT2G03972, AT1G33840, AT5G28262, AT1G52390, AT1G54095, IRX12, WRKY48,
AT3G16220, PAB3, PIMT2, AT3G13820, AT2G21220, AT1G69550, AT3G52490, AT4G01640, AT1G52618, AT3G44430, AT5G59260, MSL5, AT5G64830, ALDH6B2, AT3G01520, AT4G01380, AT1G59630, AT3G50010, AT4G15610, CYP71B10, ADPG1, AT1G58120, AT1G26410, AT5G17725, AT5G24870,
AT2G17460, PPD1, BBX21, GPAT2, AT3G49480, AT5G38810, STP4, AT4G14250, AT1G07560, MEF8S, AT4G22820, AT2G30160, AT3G11280, AT2G31335, AT4G30030, RTFL3, MEE66, AT2G13160, VSR7, AT5G48680, PRA1.E, AT3G05640, AT3G14380, GH9B5, E13L3,
AT1G26690, AGP3, AT5G38620, AT2G04690, AT1G23150, AT2G18465, PUM12, AT5G10290, AT2G41451, BOA, YUC3, AT1G61097, AT5G36160, AT1G73780, AT1G60120, AT4G02100, AT2G30505, p24delta5, FKF1, AT3G20180, AT2G23450, GUN5, AT2G44390, AT3G32110, AT5G11140,
EDL3, AT2G42110, KUP11, AGL30, AT5G30450, AT2G04220, AT2G35570, NLP7, AT3G28900, AT5G45240, NPQ4, AT5G11490, FQR1, AT5G01090, WRKY47, AT4G05475, AT5G16740, AT1G58122, AT3G46260, WRKY75, AFB5, HSP60-2, AT5G28237, AT5G60930, NMT1,
AT3G04490, AT2G20635, AT2G34224, AT1G49390, HAM3, AT2G42360, RBL14, AT5G20560, AT2G27130, AT1G05060, KCO1, PMD2, AT3G60080, AT5G44980, IDH-VI, PKp3, AT5G48510, AT2G21980, AT3G26960, AT1G57590, AT4G28815, AT4G19950, AT5G55640, HAT22, AT3G57700,
TIM17-2, AT3G49450, MPK7, AT3G49970, AT1G46912, AT5G63941, RING1, AT5G20840, RLP5, NSH3, AT1G13195, PERK15, AT1G33950, WRKY67, AT3G61389, ACX2, AT4G26180, AT2G39300, AT4G28397, GLDH, AT5G66080, AT4G10660, AT1G76050, AT5G44390, HDA7,
AT3G11960, AT5G38690, BAG1, AT2G15128, AT5G28545, AT4G12640, AT4G39530, SCPL43, CNGC12, AT4G25300, AT5G61620, AT1G77020, AO4, BLH3, AT3G05570, THO2, CYP38, AT3G20360, GH3.17, AT3G52700, GUS1, AT2G33300, AT4G39986, AT4G19410, AT4G39760,
KEA3, AT2G24735, AT2G42247, EMB3103, SAUR9, ATRER1C1, AT4G16141, AT4G13840, AT1G05510, AT2G32880, AT4G04145, XTH14, THO5, AT4G17670, AT5G16060, AT5G27510, AT5G43175, SPHK2, AT1G47520, AT1G24267, AT1G64625, AT5G14160, AT1G60740, AT4G37710, PFK7,
AT4G16230, AT4G36520, SRP3, AT3G33565, AT1G18540, AT1G55210, CYP705A9, CYP702A1, AT2G23390, AT1G30710, TRFL8, AT5G52050, AT1G68568, AT5G53100, ENODL18, AT5G41401, AT5G11130, AT1G68350, AT3G01513, AT2G20616, AT3G56360, AT5G49200, AT1G35210, AT3G18410, AT3G11720,
UGT85A1, AT2G17920, AT1G77095, AT4G10200, AT1G13820, AT1G59950, AT1G29720, PK1B, AT3G58600, AT3G18870, CDL1, PLAT2, PTR5, AT3G27027, SHM4, PEX1, TSA1, AT3G15518, AT2G42730, LAZ5, CYP71B38, TPX2, AT3G42850, AT2G39855, AT1G30820,
AT2G41800, AT1G62790, AT1G65920, NRT2.3, PHYB, RAT5, TPPB, AMT1;3, AT1G69580, AT3G29630, NAC064, HAT1, PCNA2, TUB8, RD26, PAH1, TH8, OPT6, PLL5, AT2G42860, RSL4, AT3G05327, AT3G09870, AT4G10480, ABCF2,
AT3G52260, RUG3, AT3G45470, GTG2, SPL4, AGD1, AT5G08540, PAS1, AT2G28710, AT2G14440, AT5G38550, EXO70H1, ELF8, PRA8, NAC036, AT1G05030, AT4G22870, RUP1, AT3G58110, AT5G38700, AT5G32597, SAG29, MYB104, AT3G18450, AT4G13620,
CDG1, AT2G11820, AT3G42256, AT5G37875, RK2, AT5G38610, AT4G31330, YUC8, RLP12, AT1G03340, AT1G75580, HR2, AT1G62510, AT3G44425, AT5G28776, AT3G23420, SPIK, EICBP.B, RLP22, BRD4, AT2G28320, ICK3, UBP8, PMAT2, GLP10,
MIR837, MSS3, AT1G04570, ATPMEPCRD, PARVUS, AT4G03811, SD3, AT4G35410, AT2G43230, AT4G04680, AT3G03870, MIR853, AT3G46160, AT5G63740, AO1, AT4G03830, AT5G61260, AT1G52530, AT4G26010, AT3G01870, AT2G33350, APL2, AT2G34460, AT3G52320, AT2G42550,
XTH18, PLP1, ECT8, AT4G14743, AT5G13720, AT3G01260, AT4G01960, PBL1, AT1G11440, AT3G46070, AT1G20890, TBL26, XBAT33, AT3G18840, PPa5, NRPA1, AT5G15080, AT1G24250, BPC6, ADC2, AT3G30440, AT3G47230, AT5G39910, AT5G03560, EMB3123,
AT2G11950, AT1G15680, AT5G42200, AT3G29800, GSTU24, AT5G47900, AT3G29776, LEC2, AT3G59250, EC1.4, PSAH-1, AT4G16790, MAPKKK9, AT2G27160, SYP125, AT4G06565, PME5, AT5G11560, AT4G07780, EMF1, VDD, PIRL1, AT3G05937, CYP83A1, AT3G29340,
AT5G13181, AT3G18620, AT3G50695, MAF3, sks12, AT1G34030, AT4G36150, PSAT, AT1G51380, AT5G57820, XTH20, MYB61, AT3G30214, AT3G29410, APRR4, AT2G14090, AT4G14500, SPPL5, AT3G46240, LBD10, AT2G04070, AT2G24160, XTH26, AT3G15604, AT5G11070,
SIB1, CHX11, AT5G50115, AT2G40770, AT3G52110, ACS5, MEE55, AT3G58210, AT5G66790, AT3G20720, SQE2, NDB3, AT2G07360, AT3G20555, CYP71B5, AT1G04910, AT1G34420, AT1G29110, AT4G19770, MLO1, AT3G42233, AT3G23480, ASE3, AT1G32172, AT1G31000,
AT4G16660, AT1G05920, SPDS2, AT1G24320, AT2G43160, CYP84A4, AT2G17060, AT5G66050, AT3G10720, AT3G30280, AT5G61280, AT1G09750, OBP3, UGT73B1, SBTI1.1, AT5G48140, AT5G14890, CML11, AT3G56830, AT1G28610, WRKY20, AT3G31314, GDPD3, AT2G04260, AT3G50674,
LCR66, MYB50, RPA32B, IMPA-5, AT1G77932, AT1G60095, AtATG18a, ROPGEF11, AT2G17960, BIGYIN, UGT71B8, AT5G42290, MES14, ATBET12, AT5G53680, AT3G42360, AT3G19615, AT4G35295, AT3G54510, AT5G43150, HMA2, AT5G41550, RXF26, AT5G04700, AT4G00651,
AT5G12920, AT4G03505, CYP710A2, SYP31, AT1G67470, AT1G57850, CPK17, AT2G22370, AT2G18340, ERF8, AT2G31560, AT2G30740, PIF7, AT4G19500, AT3G19055, AT4G05071, AT1G22660, AT4G32295, AIR3, ROPGEF13, CYP71B7, AT5G56730, ARFA1D, AT4G34215, CalS7,
AT5G53775, STH, AT5G59250, CPK29, OVA4, AT1G72430, AT1G62780, AT5G03020, AT5G36296, AT1G46984, MYB62, RUP2, CLPP4, EDA3, AT3G13900, FUR1, AT2G38350, AGL103, AT1G01350, AT3G56520, AT1G56380, AT3G18600, AT1G74220, AT5G54330, CASP5,
AT1G08170, CYP707A2, LOV1, CYP71B28, AT1G09680, AT3G60470, AT5G52930, CNX1, AT1G69570, MYB73, AT3G04140, AT2G24620, AT5G65880, AT5G61570, ATL5, AT1G65484, AT1G03640, PREP2, CERK1, AT3G17080, AT3G24600, AT2G13115, ABC4, AT3G49410, AT1G58040,
AT1G48360, AHL1, THI2.1, XYL1, AT5G11370, ABCG8, EMB25, CHX17, AT3G13700, AT5G01250, OASC, AT4G35980, AT3G18845, CWINV2, AT1G32975, AT1G23650, AT3G07500, AT2G16860, AT5G10920, AT1G67460, AT3G57800, AT2G20360, AT4G37250, PSBP-1, AT5G56560,
AT1G31040, AT5G16100, CDR1, AT3G50370, AT3G21660, PME3, AT5G18150, AT2G36550, AT4G06708, ATCHX5, AT4G21250, AT1G79420, AT5G64870, GUT1, AGC1.7, CLPS5, RAB7B, CYP81D8, AT3G45310, CUL3B, AT2G29250, ROS3, AT4G05540, ADK1, UBC16,
AT1G19560, ALDH3F1, AT3G05160, AT4G31020, TOM22-V, AT1G40470, AT5G62750, AT1G49560, AT3G07620, NEK6, SEU, CKX2, CYP76C2, CLC-E, ABCC1, CPK25, AT3G09405, AT1G63170, MES10, AT1G62500, HCAR, AT1G19086, UGT84A1, DIR5, AT4G29690,
PRA1.F1, HA9, AT2G15140, AT1G26420, IMS1, AT3G53550, MAMI, PATL1, AT5G27945, CSLC04, AT3G21210, MSRB8, AT1G23600, AT5G18661, AT4G29780, AT5G66052, AT4G12490, AT5G40680, AT1G49980, PAP27, SPL14, AT4G06654, AT2G40400, AT3G30220, AT1G19210,
ABCI16, AT5G01140, XTH17, AT1G12760, AT5G29210, LCR17, CYP71B8, AT5G50420, EC1.2, AT5G48750, AT3G54130, PAP17, AT1G60380, AT1G50120, AT3G57072, JRG21, TBL33, AT1G52440, AT1G75090, eIF6B, AT2G44090, AT5G49600, AT3G47150, OFP14, PSF1,
AT1G10320, AT5G61290, KPL, AT4G01985, AT2G30430, AT4G17150, cPT6, AT1G23710, AT1G24212, CYP79C1, AT1G28080, AT5G51110, AT5G41960, AT1G62695, AT2G43745, AT3G02510, AT1G68360, PPa3, AT3G04050, AT1G02380, AT2G14060, BLT, MYB30, AT5G60070, BSK3,
AT1G63490, AT1G65120, COP1, scpl20, AT1G07280, AT1G47578, AT5G28865, AT1G66553, PGR7, AT3G44510, PKT4, AT3G25670, AT5G65760, AT2G30695, IAA1, NAC088, FH3, AT5G46780, AT4G18330, AT1G61150, AT5G44360, AT4G32800, AT2G16730, AT5G28463, AT3G49510,
M17, BRI1, AT1G44130, ABCE3, AT3G46630, ATXR6, AT1G32385, SK6, FRD3, AT1G30590, AT5G45850, CYP78A5, FLA11, CYP708A2, AT5G16500, AT3G03680, PERK11, AT4G16935, AT5G03370, AT3G42186, AT5G42250, AT3G15460, AT4G06572, AT1G14770, AT1G75720,
AT4G36600, AT3G25030, AT2G32350, AT4G04313, AT1G30870, AT3G51670, AT2G42930, AAP4, AT3G47410, AT2G45460, AT1G42980, PDE135, TCP20, RALFL19, AT2G43860, ZF2, CYP86A7, TIC55-II, AT5G18450, DAW1, AT5G10340, AT5G46105, AT5G07760, BGLU9, AT5G44894,
FAP1, AT3G24332, AT5G24050, MIR169f, AT1G67520, NAC053, AT4G26170, AT4G10300, AT1G64290, RNS3, AT4G10490, AT1G15850, HDA18, ALA2, AT1G26290, AT1G61550, Nek7, AT4G26980, AT3G61680, AT4G36640, AT1G13470, RPN10, MYB27, AT5G52055, AT4G21192,
AT2G45030, AT1G01150, AT2G29300, AOX1A, LACS2, AT3G21380, AT5G03550, AT1G14890, AT5G66900, RABA4B, PHT4;2, AT5G14602, MED19A, AT3G58165, AT5G51390, AT2G21860, AT1G64180, AT1G49180, AT2G40316, AT1G05020, AT1G33817, AMY2, AGO7, AT2G42560, VSR1,
AT1G16960, AT1G03580, AT3G49930, AT4G17914, NF-YA2, CPK5, ACC2, AT5G43120, AT3G59160, RanBPM, AT1G03440, AT5G18320, AT3G06280, AT2G01900, AT3G55710, AT3G21960, AT5G66430, AT2G46455, APX3, AT2G19100, OTP80, AT4G08136, GLR2.7, XI-I, AT1G04150,
AGC1.5, Tic20-IV, PDH-E1 ALPHA, AT4G12423, AT1G69400, S6K2, AT5G60310, VHA-E2, AT3G53270, AT2G03860, PGM3, AT4G22770, AT1G22930, PUM14, AT4G24860, RLP55, GRP23, ATARD2, AT1G24220, PUP1, ATB' BETA, BOP1, EXLA3, ARR6, AT3G59710,
DREB2A, AT3G62850, AT4G20190, AT1G31960, DOGT1, UGT76E1, AT1G11860, AT3G45965, AT3G20160, AT3G28980, AT3G03080, AT2G26695, AT3G56760, ALB1, AT3G19595, UMAMIT43-psi, AT2G31130, AT2G07000, TRN1, AT1G52660, PIF4, AT1G24270, AT3G29034, AT5G52480, AT2G35387,
AT5G41840, AT4G30180, AT1G52490, AT5G64341, MTPA1, AT1G53550, CYP702A8, AT5G25360, AT1G49290, AT1G17160, NAM, AT2G40910, AT1G21440, AT3G43980, CYP98A3, AT2G18270, AT5G48550, AT2G16960, PMZ, RIC5, AT5G58610, AT1G12460, AT2G44670, WAVE2, AT5G13940,
RHS12, AT1G61730, ATRX, AT5G38396, AT5G45530, DAZ2, AT2G29800, PRK3, AT2G28580, AT4G31875, AT3G60960, TPPG, AT5G17340, AT1G48400, AT4G00600, EDS5, NAC045, VRN5, AT3G50665, AT1G27590, HLECRK, HSP17.4, AT5G14730, AT4G11810, AT5G56390,
AT1G51020, AT4G16460, MIR867, AT4G32208, TIL, CCR1, AT5G51180, AT1G77890, AT3G04960, AT1G29570, AT5G11650, AT4G08056, AT3G07030, MURE, AT2G19230, AT5G13350, AT1G49730, AT3G11640, AT1G28307, AT4G29260, GLU2, AT2G17930, AT3G31970, KAO2, AT3G49270,
AT3G02370, AT2G05550, AT1G37190, ABCA5, AT3G25225, UNE14, AT3G24200, ACHT3, AT2G23700, AT5G21080, AT5G37540, SHT, AT5G04500, AT1G19485, AT1G62650, AT3G56410, ERF4, AT2G30830, CESA10, MBP1, AUG4, AT3G24360, AT2G28200, AT5G08520, AT5G61240,
HL, ATI2, ABCB15, AT5G56830, AT5G59540, CPK19, TPS04, AT4G20210, ABCI21, emb2742, AT5G11080, AT4G11770, AT3G05350, AT1G47389, SFR2, AT5G25050, AT3G26490, AT5G12890, ARI14, AT5G11940, AT3G20510, AT4G12731, BBX12, AT4G18650, IBR10,
AT1G19840, AT1G69526, ERA1, PAS2, AT3G25570, AT4G30880, AT1G59740, AT1G20290, AT5G43211, AT5G21030, RAP2.4, AT1G53820, AT4G25030, RS2Z32, AT2G46850, AT3G24230, AT5G54370, AT1G78750, AT3G43170, SK10, RR22, GDI, RRA2, TIM50, AT1G04670,
UGT85A7, GSTZ2, NUDT8, AT5G01880, AT3G13175, AT4G36700, AT4G15475, CYP96A3, AT3G25630, AT3G59780, NAC006, AT1G14210, AT3G15110, ENODL9, AT5G02180, APO4, ISA1, SHR, AT4G18060, AT1G50930, AT4G17080, PHT1;3, AT1G77250, AT3G05470, OWL1,
GRF7, AT2G15910, AT5G25340, CLE1, AT1G30250, A7, ZFWD1, AT3G23633, TPI, AT5G49850, AT2G05765, AT3G47180, AT1G48080, AT5G62970, SOT18, AT4G07340, AT2G14520, PHO1;H1, TMM, AT1G04290, AT4G40000, AT3G48080, AT4G36530, LUP5, AT5G20870,
GLIP4, AT1G64107, AT3G23530, AT1G72490, AT4G25310, WPP3, AT5G51490, AT4G08110, RR3, EDA10, AT1G53970, AT1G05925, AT4G02055, AT4G08090, AT3G10470, DOF6, AT3G58150, PHYC, AT3G05600, AT1G60900, HT1, AT3G14517, AT1G05675, AT1G33890, LNG2,
GGPS2, BBX10, AT4G08596, GPX5, DHDPS2, ABCC13, AT4G06474, AT5G53720, AT4G32580, AT5G43520, BLH2, PAB7, AT3G24100, CNGC9, AT1G13390, AT4G14990, AT1G66130, OTP85, MYB86, AT4G21926, STP11, MYR2, AT4G14650, AT2G42150, UEV1D-4,
HMG1, AT3G57540, AT2G07213, RH36, AT5G67550, PCFS4, AT5G12270, CYP71B27, RCD1, ITPK1, AT2G38365, OEP16-1, AT2G26730, AT3G15700, FUC95A, ABCB7, UBP25, SULTR1;2, AT1G65690, RLP32, AT3G14700, AT5G54360, LARP6c, AT1G26400, AT4G34555,
AT1G77520, AT5G55040, CRY3, U49.1, AT1G07795, GSTU5, AT4G34600, AT4G26540, ERF71, CYP709B1, OCT6, AT3G63380, PCS2, SPPL3, AT3G58420, AT2G37660, AT1G20150, AT1G10610, CYP81D5, NAC085, ABCG5, AT1G35710, HAC5, AT5G03810, ATMYC1,
AT4G32924, HTH, AT4G35660, DDI1, AT3G15180, MYB121, AT3G18640, AT3G58240, AT5G62030, AT5G42950, AT1G68670, AT3G24640, AT2G12320, AT1G59850, TCP24, AT2G47360, AT4G24265, AT5G40981, AT3G14395, ERD2B, AT5G56520, AT1G43010, AT5G61710, AT4G12740, AT5G43830,
AT2G20110, RWA1, AT5G05280, E1 ALPHA, MAN6, MYB60, AT3G43580, AT3G13010, AT1G66830, AT1G56720, AT2G45920, GCT, AT1G37120, AT2G47210, AT4G39060, AT4G35810, SNF4, AT3G19610, LAC17, AT1G68420, AT3G06780, KT1, SCRL6, AT1G76620, AT1G60520,
AT1G35900, FRS5, MKK7, BAM1, AT1G37030, AT5G27771, AT5G32433, PKS2, CSLB04, AT1G22550, AT5G35400, AT2G45850, AT5G15070, AT4G28010, AT5G56690, AT3G27880, AT4G31398, AT1G50910, AT4G39050, AT1G28570, CYP96A4, MEO, AT4G08160, HAI2, DLAH,
AT1G26797, LSH6, AT1G73650, AT1G77830, AT1G52750, AT3G61720, AT1G11070, WRKY61, WRKY50, LBA1, AT1G71940, HSF4, AT5G61920, AT5G17590, AT2G16895, AT4G16430, U6-29, AT4G24430, TBL2, AT1G45231, RPK1, AT2G45120, AT2G24791, IRX3, AT1G09890,
AT3G46850, MBF1A, GSL12, AT2G21840, AT3G26050, AT3G07470, AT1G22560, AT5G58830, AT1G69910, AT5G15400, AT5G47306, TAR2, AT3G20030, AT3G27900, AT1G28135, MKS1, RLM1, AT3G61280, MEE18, AT4G30662, AT3G50150, AT3G02670, AT1G68330, AT1G26620, AT4G06598,
FRB1, NF-YA9, KEA1, SYTD, AT1G32670, AT4G39040, AT2G44798, AT1G48610, AT3G32160, AT3G09040, AT5G18310, AT5G30269, BGLU17, AT2G37950, AT1G61880, AT3G44117, bZIP42, AT1G62820, AT4G25090, AT2G32905, AT4G21630, AT3G58330, MYB46, AT2G41820, AT2G30850,
AT2G46494, LOX1, AT5G44255, NAC099, GSNAP, DJ1C, AT5G48710, AT3G08630, AT2G26240, AT2G27780, AT1G12160, AT2G30820, AT1G22651, AT1G76510, AT3G29260, AT2G29590, AT3G06070, AT5G06050, AT4G15715, AT5G61330, AT4G24700, AT1G74830, UBC32, AT1G80120, AT1G33160,
AT2G34610, AT5G25955, AT3G26470, FH8, AT5G34839, AT1G72730, AT2G24760, AT1G66245, AT5G05025, CIL, AT1G04778, SHS1, AT4G11170, AT1G56710, AT1G66930, AT2G06045, AT2G34655, CYCB1;4, 4CL8, AT2G24130, ECB2, AT3G30841, AT3G57100, BBX27, AT2G34530,
CYC1BAT, CBL3, USP, AT1G02070, TIFY7, AT5G23340, AT1G75530, AT1G75050, AT1G64380, BPEp, AT4G34930, AT1G21990, AT3G13480, AT1G51970, CEN2, AT5G08240, AT1G55880, AT3G43670, PUB8, FRS6, MYB66, UBP6, AT1G69070, AT3G44757, AT4G10440,
AT2G33320, CYP77B1, AT5G26080, AT5G39390, AT3G62620, RAP2.10, ABCG20, bZIP75, AT1G03240, AT4G34380, ABCG6, SMT3, CLE11, AT3G10585, AT5G62300, AT5G41110, AT5G14240, COBL10, DJ1A, WNK2, RBP1, PPC4, AT4G21065, AT5G48480, AT1G49920,
AT5G24890, AT5G59700, AT4G08867, AT3G45510, AS2, AT5G38310, AT2G16385, AT1G26300, TLL1, AT2G23400, A/N-InvC, AT4G22305, SULTR2;1, GSTU14, AT1G46192, BPM3, AT1G05670, AT5G45220, AT1G23390, CRK36, AT4G09760, AT5G53030, JAL31, AT3G44380, AT1G79240,
AT3G50295, TBP2, AT3G42656, AT1G02080, AT2G20230, AT1G05562, GPAT8, SOS5, AT5G39330, AT1G51160, PDE247, AT4G14740, AT5G57310, GLR2.6, AT2G06840, AT5G07870, ABCG11, AT3G08960, AT1G57660, ROPGEF7, AT1G78470, AT5G17900, AT4G21870, CAD5, MTO2,
AT5G63225, ARI9, AT1G30515, iqd15, AT5G04550, AT1G51440, AT5G14995, ARI8, AT1G01305, KEU, ALPHA DOX2, LHCB4.2, AT4G25180, AT1G43030, AT3G60480, AT3G44780, AT5G20030, PRXIIF, AT5G42360, ALDH3H1, EXL7, AT3G25495, AT3G16280, UPS1, HIR1,
AT3G51870, AT5G14860, AT3G57780, AT5G37310, EDA6, AT3G51280, AT3G09050, AT1G03050, STI, ABCB3, AT1G26710, EMB2016, AT2G15670, AT1G19690, GPX8, AT2G34080, AT3G27325, AT5G61090, AT5G23413, AT1G36770, AT2G19610, CRR41, AT1G35663, SHV2, AT1G14810,
AT1G71680, AT1G76700, CLE25, AT2G28390, AT4G33830, LCR11, AT1G36240, AT4G12790, SWEET12, SHP1, GATL2, AT1G18420, HBI1, AT5G33070, IDL1, AT5G67200, AT5G47229, AT5G36270, AT4G30620, AT5G60080, AT3G27965, TTA2, AT3G07195, PPDK, scpl18,
MAPKKK20, AT1G35320, AT5G02090, AT1G21670, AT3G55600, HIR2, UMAMIT8, AT1G29460, AT2G44380, LHB1B1, AT4G01860, RBP47A, AT5G43420, AT1G62690, PUM1, LGT9, AT2G28085, AT5G26100, SCAR2, AT5G48060, AT5G33240, NAC095, AT5G19700, CYP705A2, AT1G03650,
CRR4, AT5G44490, AT1G67900, AT3G23175, AT1G80470, ORP3B, MYB102, AT3G45660, CESA6, CSLC12, HB-1, AT2G33680, AT5G26673, AT2G35260, AT5G65305, AT5G65220, AT3G58347, GORK, AT4G19045, AT5G34880, NDB1, NAPRT2, AT2G03230, AT2G31141, AT3G43820,
AT3G03000, AT1G62840, AT5G04830, PSRP6, SEC1B, AT2G43220, AOX1C, AT4G06629, AT1G30080, AT2G34810, RGP1, scpl25, AT2G06060, RLP14, TIP2, AT2G21630, ALAAT2, AT5G27230, PDC3, AT2G44290, AT3G19850, AT5G23390, NUDX23, AT1G29715, AT4G24070,
AT5G48110, XLG2, AT3G29515, AT1G55152, RGXT2, WRR4, AT1G27180, AT3G48390, AT3G20200, MYB68, AT5G64552, AT5G49780, NDT2, AT4G08450, AT4G22490, GSTU9, WRKY14, AT1G48745, AT1G53625, UGT73B4, AT1G66920, AT3G45120, NADP-ME3, GSL11, AT4G17616,
ERF11, AT3G30813, AT2G44330, AT1G18740, AT1G62620, AT1G09250, AT3G20650, AT4G39380, AT5G41765, CIPK20, SHM1, AT3G07850, AT3G47660, AT2G22820, AGL97, AT2G18680, MKK9, AT1G09026, ZFN2, RPS17, RH1, HUA2, AT5G41310, JP630, AT1G32030,
AT1G52560, ACR7, AT1G10580, AT1G76550, AT1G27930, AT5G33310, AT2G07200, PA200, AT2G16300, PEX5, AT4G30640, VHA-A1, AT1G05990, JAZ7, TGG1, AT2G32235, UMAMIT47, AT4G23000, UMAMIT36, AT5G44230, KMS2, CSD2, AT1G36927, PKS1, AT5G45570,
AT3G10986, AT2G16210, AT1G52780, AT5G59100, AT2G19210, AT3G19870, AT2G19630, RBP47B, NHX6, AT2G24420, OLEO3, AT5G42323, AT3G50651, AT3G16180, AT5G32900, AT5G28190, AT5G44380, KAK, AT3G26511, AT1G53180, AT1G11090, TDR1, XTR6, AT1G10090, AT3G02060,
WAKL1, AT4G10510, AT5G05282, CYP86C1, PFD1, AT5G49790, AT1G52085, PCS1, ROPGEF9, OEP80, AT5G24580, ESC, emb2731, AT5G04480, AT3G47170, AT1G47830, AT2G18820, DGK1, GASA1, AT5G17580, AT2G22807, AT5G25500, AT5G35052, AT1G49610, PFS2,
ALE1, AT2G19890, RAD23C, AT1G70782, CER7, NADP-ME4, AT5G13548, AT5G56350, AT2G19130, YUC4, SNF7.1, TT12, NAC080, AT1G78530, AT1G16940, AT2G10710, AT4G12930, AT3G24580, AT2G40233, AT3G31365, AT2G43960, FRS8, AT4G14622, AT3G52520, AT3G31400,
CYP96A10, ACO3, AT3G29720, AUX1, UGT72B3, AT1G01355, ARF6, AT5G29090, AT1G03830, DRP4D, AT4G14368, PGL34, AT1G62835, CSLD1, AGP1, NLA, ATSAC1B, AT2G16870, AT3G20155, AT2G35215, AT1G02630, AT5G25040, ATCHX13, AT3G61035, ATA27,
SUP, AT1G74750, AT3G16555, MES15, AT5G25451, AT1G04850, AT3G24542, TMAC2, AT1G43900, DTA2, AT5G23900, AT5G41780, CYP96A15, XTH7, AT4G33625, AK-HSDH II, RD21A, ROPGEF4, AT2G25320, AT3G30335, AT4G19110, NHX1, AT1G29140, RGL1, AT1G58050,
AT3G59120, AT2G32870, AT3G07000, AT3G50380, AT4G05497, AT2G36780, AT4G22760, AT1G72390, SIG4, GGH3, AT3G04270, RLP36, AT4G22785, ACA10, AT1G05350, AT1G02575, AT3G13500, AT5G33350, CYP708A1, AT2G26440, AT5G41590, AT4G29020, AT5G13240, AT3G45730, RL2,
LECRKA4.2, CRY2, TMN6, AT1G55380, HIPP25, AT5G58210, OSH1, AT4G11380, SWEET8, AT5G52850, AT3G11380, AT1G04555, AT4G13820, AT5G27310, AT1G72220, AT2G19825, SZF1, AT2G06890, AT4G21770, AT5G64650, AT5G52890, AT5G06740, OFP4, NRT2.4, AT5G65030,
AT4G13490, PP2-A1, AT1G76780, AT5G58160, AT1G73050, AMT1;5, PEN3, CYP82C3, AT1G53025, AT5G26130, AT3G01750, CYP714A1, TES, AT5G65520, AT5G09820, AT3G15690, AT2G24761, ALMT6, ABCG38, VHA-A3, AT5G38460, AT2G31550, AT5G43196, EXPA9, AT2G17305,
AT5G38710, AT4G06547, AT2G30766, ABCI19, AT1G11390, AT5G24080, AT1G28020, FLA6, RHS6, APL, AT5G17040, AT3G24510, AT5G47070, SECE1, PTR3, JAC1, AT2G19390, AT3G20240, AT2G41360, ABCB12, AT1G27290, AT5G49440, MLP168, AT5G35110, CYP707A4,
AT5G28050, AT3G52730, SRO5, AT1G52640, PXMT1, AT5G38210, AT3G05858, AT2G02430, AT1G63535, AT1G23840, AT3G03270, AT1G63340, AT2G10260, AT4G10507, AT1G34580, AT2G22890, AT4G12060, AT2G26190, FOA1, AT5G54340, UMAMIT34, AT5G16420, AT5G13100, AT3G25470, AT2G29180,
HHP3, AT5G46115, SRFR1, pde194, AT3G14170, AT1G68390, AT2G25025, AT1G73602, J20, CYCD3;3, AT1G72160, AT5G25470, AT3G17500, AT5G06770, AT3G14970, AT3G15310, AT3G26235, AT1G28323, AT5G60010, AT1G55265, AT5G53570, AT2G21430, TPST, PUB23, AT5G40250,
MEF29, ILL5, DAN1, AT3G58300, AT1G61400, AT1G55035, AT5G45275, FBH3, AT3G02010, AT5G28165, AT5G02450, AT2G25500, AT5G60280, AT1G50270, AT5G56220, AT5G03880, AT1G60835, AT5G54210, AT3G56870, GID1B, hemf2, JAR1, AT5G62730, DGK4, AT1G46840,
AT1G18382, GSTU4, PER1, AT4G28780, AT5G67090, IBS1, AT2G14247, SR34b, AT5G56570, DRP3A, AT1G19830, STOP1, AT3G10060, YUC1, AT1G80500, AT2G40450, AT3G32383, AT3G09850, AT3G04200, AT4G31510, AT1G48640, AT2G06910, AT2G38920, AT1G53705, AT1G66510,
AT1G71070, AT1G02040, AT4G13500, LTL1, XDH1, MCA2, AT3G50160, LAG13, AT1G16905, iqd8, AT3G13840, AT5G38130, AT2G15120, AT5G62065, GATA6, AT1G65990, OPT9, HSF3, PHT1;9, AT3G09440, AT3G14520, AT5G19630, AT3G12870, NAC6, SLAH1,
AT1G04360, AT2G01840, AT1G49405, MTM2, HAK5, AT4G19360, DAZ1, BME3, AT1G06560, AT3G59170, OPT7, AT1G64360, AT4G21705, MIM, MYB79, AT1G06475, BEL1, AT4G40080, SEOa, AT3G29330, AT1G43910, AT5G08560, AT5G37732, EBS3, RKD2,
AT5G63087, FLA18, AT3G07840, AT5G53230, BAP1, TLP8, AT3G55252, CNGC19, BIM2, AT3G16800, AT5G13610, AT1G25530, AT3G23470, HMT2, AT3G44935, AT1G29475, AT3G23950, AT2G02795, PSAD-1, BGLU47, SNRK2.9, AT1G10380, AT1G06980, UPL7, ARD3,
AT1G11330, CIPK7, AT5G14460, MYB67, AT3G25290, AT3G24850, AT3G06240, CYP705A4, AT1G47265, ATAUX2-11, CDKC;1, CYP72C1, AT2G03550, HXK1, AT4G13965, AT4G33920, CPK24, UBP14, IMK2, AT5G38270, AT2G34000, 4CL5, AT5G37250, AT5G11250, AT3G58290,
AT3G47400, AT1G54640, AT2G05390, AT3G09160, AT5G01734, AT1G48980, PTEN1, TBL13, AT1G06170, AT5G66607, AT3G14190, AT3G44370, AT2G18570, AT3G11390, AT4G29905, PS2, AT1G43000, emb1579, AT3G01710, AT1G52415, AT5G29060, 4CL2, AT1G16290, KCS5, AT5G38212,
AT3G09630, NUDX25, PUB45, AT4G14980, STP2, AT4G17713, AT1G28180, VAP27-1, TGG2, OFP17, AT5G64342, DRP4C, AT2G23830, AT3G48650, PNP-A, AT5G05890, AT4G25890, AT2G04050, AT1G68552, iPGAM1, AT1G64330, AT1G67720, AT4G20362, AT5G24570, AT5G10060,
AT2G32050, AT2G04790, AT2G32020, AT4G12100, AT4G36430, AT5G38010, RR1, SIP3, AT1G80960, AT5G16280, CRCK2, AT3G61947, AT3G13610, PAP1, CPL5, AT5G40410, AT1G31720, AT2G10430, AT2G03560, AT1G30190, AT1G27461, AT1G23037, AT5G08250, TOC33, AT1G21330,
AT1G48150, AT3G30721, NTH2, AT3G10990, AT2G40430, AT5G49555, AT4G13918, AT1G78915, TIC110, AT1G10640, AT1G66820, AT5G39520, AT3G18280, CHR34, AT1G77100, CCS52A2, AT3G02250, AT1G41850, AT1G09370, AT2G15220, TET2, PLDEPSILON, EIL1, AT3G16851, AT2G16010,
AT1G51410, RLP49, AT3G29635, AT5G41460, AT3G50230, BGLU18, AT1G51055, SGP2, AT1G24577, ETC1, AtNug2, TRFL9, AT5G44310, LIS, PDS1, AT4G08990, NS2, KLCR1, CIPK1, AT2G35345, AT4G18335, AT2G34200, LBD31, AT1G22460, AT5G06750,
AT4G35160, AT5G22620, NAC016, AT2G34890, AT2G41170, AT3G23390, ALD1, AT2G41750, AT4G13990, AT3G27321, GPAT1, ATG18B, BAM2, RFR1, Fes1B, AT2G16220, ABCC2, AT3G59020, AT2G39670, UPL6, AT2G35880, ATG2, ELF6, PMT1, PHT2;1,
AT1G26450, ORP3C, MP, LBD15, LBD7, AT4G07736, DET1, ZF14, UBP11, CDPMEK, AT4G27680, TOP6B, NSP2, AT1G02391, AT4G24170, AT3G12540, AT2G18890, AT5G18230, AT5G05965, AT1G19600, AT5G45276, ETR2, AT1G21320, RTNLB3, AT1G43630,
AT5G40590, AT4G10613, AT4G03470, PRB1, STP14, GSTT1, AT4G15030, KNAT5, AT4G06518, AT5G35605, AT4G35850, LUL2, AT1G67650, YUC2, AT5G15120, AT2G23500, AT4G13200, SETH3, WCRKC1, AT3G43760, SRF4, AT1G70680, AT5G37730, AT1G34100, D27,
AT4G09930, AT5G58510, AT5G66390, AT3G10030, AT2G41160, AT2G34290, QUA1, AT2G17160, PHYD, AT2G29870, TBL12, AT4G07850, AT1G47400, scpl1, HEMA2, SOB3, AT4G07950, AT3G03930, AT3G28570, AT5G42635, AT3G28600, AT4G08106, AT3G19940, AT4G39420, PDR2
